Organism: Macaca mulatta
Source: Gene Ontology annotations
Aspect: molecular function
Evidence codes: IEA electronic annotation

Genes annotated directly (1):
- GMEB1 (glucocorticoid modulatory element binding protein 1): enables, IEA

GO term: Hsp27 protein binding
Binding to Hsp27 proteins, a lightweight heat shock protein.
Identifier: GO:0051008
Parent terms: is a heat shock protein binding
